Organism: Homo sapiens
Source: Enrichr library DepMap CRISPR GeneDependency CellLines 2023
Set type: genes whose CRISPR knockout reduces the fitness of a cancer cell line
Resource: https://depmap.org/

Genes (484):
AARS2 ABCD1 ABHD11 ADAT3 AIFM1 AKIRIN1 AKR1B15 ALG5 ALG8 ANAPC13 ANKRD11 ANKRD39 ANKRD52 AQP7 ARHGEF7 ARL6IP6 ARMC10 ARMC5 ARPC2 ASCC3 ATAD5 ATP23 ATP5ME ATP5MGL ATXN10
B3GAT3 BARD1 BAZ1B BCAP31 BCL10 BCS1L BECN1 BIRC6 BLTP2 BRCA1 BRCA2 BRD2 BTAF1 C17orf58 C1D C1orf122 C1QBP C9orf78 CA5A CACNB3 CALCB CAMLG CAND1 CARD10 CASC3
CBFB CCDC9 CCNF CD2BP2 CDH2 CDIN1 CDK6 CDS2 CENPF CENPX CEP152 CEP97 CFAP97D1 CHLSN CHTOP CIC CIP2A CKS2 CLK2 CNIH4 CNOT11 CNPY2 COG2 COG4 COIL
COMMD8 COQ2 COX11 COX18 COX5B COX6B1 COX6C CROCC CSH2 CSK CWF19L1 CYC1 CYP4F11 DCAF12L1 DENND4B DICER1 DMRTB1 DNAAF5 DNLZ DOLK DOLPP1 DPH1 DPPA2 DRAP1 DRG1
DUXA EAF1 EARS2 EDC4 EED EEF1AKMT3 EEFSEC EIF5B ELMO2 ELMOD3 EP300 EPOP ERAL1 EXT1 EXT2 EXTL3 EZH2 FAAP100 FAAP20 FAAP24 FAM50A FAM89B FANCA FANCC FANCE
FANCF FANCG FANCL FANCM FARS2 FBXL18 FERMT2 FGFR1 FGFR1OP2 FKBP1A FOSL1 FOSL2 FOXN1 FOXO3B FUBP1 G6PD GANAB GCN1 GET1 GGNBP2 GLMN GMNN GNA13 GOLGA6B GOLGA6D
GPAT2 GPATCH1 GRSF1 GTSE1 GZMH H2AC25 H3-3B H4C7 HAP1 HAPSTR1 HARS2 HCFC1R1 HEXIM1 HNRNPA1 HNRNPF HORMAD1 HOXC10 HS2ST1 HSD17B10 HSD17B12 HSF1 HSPA14 HUS1 ICE2 IDH3A
IER3 IGF1R IGLON5 IL36R ILK INHBE INTS10 INTS15 IRS1 ISCA1 ITGAV ITGB1 ITGB5 JMJD6 JUN KAT7 KATNB1 KDM8 KHSRP KLF1 KLF10 KNTC1 KPNA6 KRTAP4-3 LARP4
LEMD2 LIG1 LMNB1 LRFN4 LRRC37A2 MAP2K7 MAPK14 MARCHF9 MCMBP MCPH1 MDM2 MDM4 MED15 MED16 MED19 MED23 MED24 MED25 MED7 METTL1 METTL17 MGAT1 MIB1 MICOS10 MIEN1
MIMS1 MINDY2 MIPEP MIX23 MPHOSPH8 MPP3 MPV17L2 MRE11 MRM2 MRPL14 MRPL15 MRPL16 MRPL17 MRPL2 MRPL20 MRPL24 MRPL28 MRPL3 MRPL44 MRPL47 MRPL50 MRPL9 MRPS18B MRPS2 MRPS26
MRPS27 MRPS28 MRPS31 MRPS35 MRPS6 MRPS9 MSL1 MT2A MTERF3 MTFMT MTIF2 MTRF1L MZT2A NAA38 NAF1 NASP NBPF3 NCKAP1 NDE1 NDUFA2 NDUFA5 NDUFA6 NDUFA8 NDUFB2 NDUFB4
NDUFB6 NDUFC1 NDUFS2 NDUFV1 NME2 NOA1 NR2C2AP NRDC NSMCE1 NSMCE4A NSUN4 NUDT16L1 NUP35 NUP58 OGFR OR4K1 OR4N2 OR6C6 ORC3 OST4 OTUB1 OTUD5 PABIR1 PARD6B PARL
PARN PARS2 PBX2 PCNT PDCD5 PDCL PDGFRB PDSS1 PDZK1IP1 PEX11B PGM5 PHACTR4 PHF23 PI4KB PIGH PIGO PIGS PIGV PIGW PIK3CA PIK3R4 PITRM1 PKN2 PLEKHM1 PNKP
POLQ POT1 PPA2 PPM1D PPME1 PPP2R2A PRAMEF18 PRCC PRDM10 PRDX1 PRDX2 PRORP PRPF39 PRRC2A PRUNE1 PSENEN PSMG1 PSTK PTCD1 PTK2 PTTG1 PUM1 PYM1 QRICH1 QRSL1
RAB13 RAB7A RAD54L2 RAPGEF1 RASGRP2 RBM33 RCC1L RCN2 RDM1 REST REXO2 RGP1 RHOA RHOT1 RIC8A RICTOR RIN1 RNF11 RNF135 RNF168 RNF41 RPP25L RPRD1B RPUSD3 RPUSD4
RRAGA RRP36 RSPH9 RSRC2 RUNX2 SAFB SCAF4 SCNM1 SCYL1 SHOC2 SINHCAF SIRT7 SLC25A26 SLC30A9 SLC35B2 SLC39A10 SLFNL1 SLMAP SMIM7 SNRNP48 SOWAHC SPATA31A7 SPCS1 SPICE1 SPMIP6
SPTSSA SREK1 SRRM2 SRSF5 SSBP1 SSR2 SSX5 STAG1 STIP1 STT3A SUB1 SUZ12 SVBP TACC3 TADA2A TCERG1 TEAD3 TECR TEDC1 TEDC2 TEKT4 TENT4B TFAP4 THOC6 THRAP3
THUMPD1 TIMMDC1 TM2D2 TM2D3 TMEM242 TMEM54 TMSB4X TNPO1 TOX4 TRIM43 TRMT10C TRMT61A TRNAU1AP TRUB2 TSFM TTC9C TUBE1 TUFM TWF1 TXNRD1 UBA5 UBAP2L UBE2K UBE2S UBE2V1
UBE2Z UBE3D UBIAD1 UBR5 UFL1 UFM1 UNC45A UNC50 UQCRB UQCRQ USB1 USE1 UTP14A VCL VEZT VKORC1L1 VPS29 VPS53 VPS54 WDR83OS WWTR1 XRCC2 XRCC4 YAP1 YIPF5
YTHDF2 ZFC3H1 ZFP36L1 ZNF143 ZNF322 ZNF511 ZNF593 ZNF655 ZZZ3

Gene set: U-2 OS
